Gene set: TG(18:1(11Z)/14:0/18:2(9Z,12Z))[iso3]
Species: Homo sapiens
Database: Harmonizome dataset HMDB Metabolites of Enzymes
Link: http://www.hmdb.ca/metabolites/HMDB10436
Set type: metabolite
Association: protein-metabolite associations by manual literature curation
Measurement: association by literature curation

Genes (26):
- APOC2 (apolipoprotein C2)
- CEL (carboxyl ester lipase)
- CES1 (carboxylesterase 1)
- DGAT1 (diacylglycerol O-acyltransferase 1)
- DGAT2 (diacylglycerol O-acyltransferase 2)
- GPAT3 (glycerol-3-phosphate acyltransferase 3)
- LIPC (lipase C, hepatic type)
- LIPE (lipase E, hormone sensitive type)
- LIPF (lipase F, gastric type)
- LIPG (lipase G, endothelial type)
- LPL (lipoprotein lipase)
- MGLL (monoglyceride lipase)
- MOGAT1 (monoacylglycerol O-acyltransferase 1)
- MOGAT2 (monoacylglycerol O-acyltransferase 2)
- MOGAT3 (monoacylglycerol O-acyltransferase 3)
- MTTP (microsomal triglyceride transfer protein)
- P4HB (prolyl 4-hydroxylase subunit beta)
- PLB1 (phospholipase B1)
- PLIN4 (perilipin 4)
- PNLIP (pancreatic lipase)
- PNLIPRP1 (pancreatic lipase related protein 1)
- PNLIPRP2 (pancreatic lipase related protein 2 (gene/pseudogene))
- PNLIPRP3 (pancreatic lipase related protein 3)
- PNPLA2 (patatin like domain 2, triacylglycerol lipase)
- PNPLA3 (patatin like domain 3, 1-acylglycerol-3-phosphate O-acyltransferase)
- PNPLA4 (patatin like domain 4, phospholipase and triacylglycerol lipase)
